polypeptide N-acetylgalactosaminyltransferase activity
Xenopus tropicalis, Gene Ontology annotations

Catalysis of the reaction: UDP-N-acetyl-D-galactosamine + polypeptide = UDP + N-acetyl-D-galactosaminyl-polypeptide. This reaction is the modification of serine or threonine residues in polypeptide chains by the transfer of a N-acetylgalactose from UDP-N-acetylgalactose to the hydroxyl group of the amino acid; it is the first step in O-glycan biosynthesis.

Identifier: GO:0004653
Parent terms: is a acetylgalactosaminyltransferase activity; is a catalytic activity, acting on a protein
Aspect: molecular function
Evidence codes: IBA biological aspect of ancestor; IDA direct assay; IEA electronic annotation

Genes annotated directly (4):
- LOC100486078 (polypeptide N-acetylgalactosaminyltransferase 10): enables, IEA
- galnt6.3 (polypeptide N-acetylgalactosaminyltransferase 6, gene 3): enables, IEA
- galnt11 (polypeptide N-acetylgalactosaminyltransferase 11): enables, IDA PMID:24226769; IEA; IBA
- galntl6 (polypeptide N-acetylgalactosaminyltransferase like 6): enables, IEA

Genes annotated directly: enables, IEA; IBA (10):
- galnt3 (polypeptide N-acetylgalactosaminyltransferase 3)
- galnt2 (polypeptide N-acetylgalactosaminyltransferase 2)
- galnt1 (polypeptide N-acetylgalactosaminyltransferase 1)
- galnt16 (polypeptide N-acetylgalactosaminyltransferase 16)
- galnt6 (polypeptide N-acetylgalactosaminyltransferase 6)
- galnt14 (polypeptide N-acetylgalactosaminyltransferase 14)
- galnt5 (polypeptide N-acetylgalactosaminyltransferase 5)
- galnt13 (polypeptide N-acetylgalactosaminyltransferase 13)
- galnt6.2 (UDP-N-acetyl-alpha-D-galactosamine:polypeptide N-acetylgalactosaminyltransferase 6 (GalNAc-T6), gene 2)
- galnt10 (polypeptide N-acetylgalactosaminyltransferase 10)

Genes annotated directly: enables, IBA (8):
- galnt18 (polypeptide N-acetylgalactosaminyltransferase 18)
- znf414 (zinc finger protein 414)
- galnt12 (polypeptide N-acetylgalactosaminyltransferase 12)
- galnt15 (polypeptide N-acetylgalactosaminyltransferase 15)
- galnt9 (polypeptide N-acetylgalactosaminyltransferase 9)
- galnt17 (polypeptide N-acetylgalactosaminyltransferase 17)
- galnt4 (polypeptide N-acetylgalactosaminyltransferase 4)
- galnt7 (polypeptide N-acetylgalactosaminyltransferase 7)
